microRNA set: RPL26P20
Species: Homo sapiens
Database: miEAA, NPInter mature

microRNAs (13):
hsa-miR-520d-5p, hsa-miR-18b-5p, hsa-miR-302b-3p, hsa-miR-4735-5p, hsa-miR-302a-3p, hsa-miR-299-3p, hsa-miR-18a-3p, hsa-miR-33b-3p, hsa-miR-33a-3p, hsa-miR-520c-3p, hsa-miR-520b-3p, hsa-miR-493-5p, hsa-miR-302d-3p
